# liver cancer

Organism: Caenorhabditis elegans
Source: Alliance of Genome Resources disease annotations
Further genes annotated only to more specific terms: 360
Evidence codes: IEA electronic annotation

A hepatobiliary system cancer that is located in the liver.

Associated genes (42):
- cest-1.1 (Carboxylic ester hydrolase): marker via orthology, IEA based on Ces1d (Rno)
- aat-3 (Large neutral amino acids transporter small subunit 1): marker via orthology, IEA based on Slc7a5 (Rno)
- let-60 (Ras protein let-60): implicated via orthology, IEA based on NRAS (Hsa)
- bris-1 (SEC7 domain-containing protein): implicated via orthology, IEA based on IQSEC1 (Hsa)
- aat-2 (Amino Acid Transporter): marker via orthology, IEA based on Slc7a5 (Rno)
- plr-1 (putative E3 ubiquitin-protein ligase plr-1): marker via orthology, IEA based on RNF43 (Hsa)
- C32F10.8 (alanine transaminase): marker via orthology, IEA based on GPT (Hsa), GPT2 (Hsa)
- clc-5 (Clc-like protein 5): marker via orthology, IEA based on Pmp22 (Rno)
- mek-1 (Dual specificity mitogen-activated protein kinase kinase mek-1): marker via orthology, IEA based on MAP2K7 (Hsa)
- src-1 (Tyrosine protein-kinase src-1): marker via orthology, IEA based on SRC (Hsa)
- met-1 (Histone-lysine N-methyltransferase): marker via orthology, IEA based on SETD2 (Hsa)
- srp-7 (Serpin domain-containing protein): marker via orthology, IEA based on Serpina10 (Rno)
- dys-1 (Dystrophin;Dystrophin-1): marker via orthology, IEA based on Dmd (Rno)
- cye-1 (G1/S-specific cyclin-E): marker via orthology, IEA based on Ccne1 (Rno)
- F21G4.1 (Solute carrier organic anion transporter family member): marker via orthology, IEA based on SLCO1B1 (Hsa), SLCO2B1 (Hsa)
- src-2 (Tyrosine protein-kinase src-2): marker via orthology, IEA based on SRC (Hsa)
- cest-7 (Carboxylic ester hydrolase): marker via orthology, IEA based on Ces1d (Rno)
- ddr-2 (Discoidin domain-containing receptor tyrosine kinase B): implicated via orthology, IEA based on DDR2 (Hsa); IEA based on DDR1 (Hsa)
- atgp-2 (Glycosyl hydrolase family 13 catalytic domain-containing protein): marker via orthology, IEA based on Slc3a2 (Rno)
- F46H5.4 (C2 DOCK-type domain-containing protein): implicated via orthology, IEA based on DOCK6 (Hsa)
- aat-1 (Large neutral amino acids transporter small subunit 1): marker via orthology, IEA based on Slc7a5 (Rno)
- srp-8 (Serpin domain-containing protein): marker via orthology, IEA based on Serpina10 (Rno)
- mre-11 (Double-strand break repair protein mre-11): implicated via orthology, IEA based on MRE11 (Sce)
- cyd-1 (G1/S-specific cyclin-D): implicated via orthology, IEA based on CCND2 (Hsa) | marker via orthology, IEA based on Ccnd1 (Rno); IEA based on CCND2 (Hsa)
- chd-3 (Chromodomain-helicase-DNA-binding protein 3 homolog): implicated via orthology, IEA based on CHD4 (Hsa)
- cks-1 (Cyclin-dependent kinases regulatory subunit): implicated via orthology, IEA based on CKS1 (Sce)
- sma-4 (Dwarfin sma-4;MH2 domain-containing protein): marker via orthology, IEA based on SMAD4 (Hsa)
- cest-2.2 (Carboxylesterase type B domain-containing protein): marker via orthology, IEA based on Ces1d (Rno)
- egl-15 (Myoblast growth factor receptor egl-15;receptor protein-tyrosine kinase): marker via orthology, IEA based on FGFR1 (Hsa)
- R02F2.1 (Cyclin-like domain-containing protein): implicated via orthology, IEA based on CCNG1 (Hsa)
- srp-6 (Serpin domain-containing protein): marker via orthology, IEA based on Serpina10 (Rno)
- Y71G12B.27 (Cyclin-dependent kinases regulatory subunit): implicated via orthology, IEA based on CKS1 (Sce)
- pcn-1 (Proliferating cell nuclear antigen): marker via orthology, IEA based on Pcna (Rno)
- cest-2.1 (Carboxylesterase type B domain-containing protein): marker via orthology, IEA based on Ces1d (Rno)
- pole-1 (DNA polymerase epsilon catalytic subunit): implicated via orthology, IEA based on POL2 (Sce)
- rict-1 (RICTOR_N domain-containing protein;Rapamycin-insensitive companion of mTOR domain-containing protein): marker via orthology, IEA based on RICTOR (Hsa)
- cest-1.2 (Carboxylic ester hydrolase): marker via orthology, IEA based on Ces1d (Rno)
- slt-1 (Slit homolog 1 protein): marker via orthology, IEA based on Slit2 (Rno)
- daf-4 (Cell surface receptor daf-4;Serine/threonine-protein kinase receptor;receptor protein serine/threonine kinase): marker via orthology, IEA based on Tgfbr2 (Rno)
- lin-45 (Raf homolog serine/threonine-protein kinase): implicated via orthology, IEA based on BRAF (Hsa), Braf (Rno)
- sel-10 (F-box/WD repeat-containing protein sel-10): marker via orthology, IEA based on FBXW7 (Hsa)
- let-418 (Protein let-418): implicated via orthology, IEA based on CHD4 (Hsa)

Identifier: DOID:3571
Synonyms: ca liver - primary; cancer of liver; hepatic cancer; malignant hepato-biliary neoplasm; malignant neoplasm of liver; malignant neoplasm of liver, not specified as primary or secondary
Parent terms: is a hepatobiliary system cancer; is a endocrine gland cancer; is a Liver Neoplasms
Child terms with annotated genes: liver carcinoma (379); hepatoblastoma (5)
